lysis
Homo sapiens, Harmonizome dataset GeneRIF Biological Term Annotations

The rupture of cell membranes and the loss of cytoplasm. (Gene Ontology, GO_0019835)

Set type: biological term
Association: gene-biological term associations from literature-supported statements describing functions of genes
Measurement: association by literature curation

Genes (92):
ABCC10, ADAM10, APOA1, APOE, APOL1, APP, ARHGAP45, B2M, BID, C5, C8A, C8B, C8G, CALCA, CALR, CASP3, CCR5, CD276, CD55, CD59, CD96, CPB2, CRP, EDN1, EGFR,
EPX, F13A1, F2, F8, FASLG, FGA, FGB, FGG, GZMB, HIF1A, HLA-A, HLA-B, HLA-E, HLA-G, HMGB1, ICAM1, IFNA1, IL12B, IL15, IL18, IL6, ITGAL, JAK1, JAK2, KIR2DL1,
KIR2DL2, KIR3DL1, KLRC1, KLRD1, KLRK1, LAMP1, LEP, MAPK1, MAPK3, MICA, MICB, MIR210, MMP1, MMP14, NCR1, NCR2, NCR3, PGLYRP1, PLAT, PLAU, PLG, PRF1, PRKCQ, PROC, PROM1,
PVR, RARRES2, S100A4, S100A8, S100A9, SERPINE1, SERPINF2, SFTPB, SLAMF6, SPN, STAT1, TERT, TNFSF15, TP53, VHL, VTN, VWF
